# normal protein localization to late endosome

Organism: Schizosaccharomyces pombe
Source: PomBase single-locus phenotype annotations

A cell phenotype observed in the vegetative growth phase of the life cycle in which the localization of a protein to late endosomes is normal (i.e. indistinguishable from wild type).

Genes whose perturbation gives this phenotype (2):
- atg24 (autophagy associated protein Atg24): atg24delta (deletion, microscopy) PMID:33788833
- fsv1 (SNARE Stx8): stx8-D132A (amino_acid_mutation, Not assayed or wild type, microscopy) PMID:33788833; fsv1delta (deletion, microscopy) PMID:33788833; stx8-V141A (amino_acid_mutation, Not assayed or wild type, microscopy) PMID:33788833; 7 more

Further genes annotated to more specific terms (1):
- vps33 (tethering complex ATP-binding subunit VPS33)

Identifier: FYPO:0007725
Synonyms: normal protein localisation to late endosome; normal protein localization to late endosome during vegetative growth; normal protein localization to prevacuolar compartment; normal protein localization to prevacuolar endosome; normal protein localization to PVE
Parent terms: is a normal protein localization during vegetative growth
Child terms with annotated genes: normal protein localization to late endosome membrane (1)
